Organism: Sus scrofa
Source: Gene Ontology annotations
Aspect: molecular function
Evidence codes: IBA biological aspect of ancestor; IEA electronic annotation

Genes annotated directly (2):
- ABCB10 (ATP binding cassette subfamily B member 10): enables, IBA
- ABCB9 (ATP binding cassette subfamily B member 9): enables, IEA

GO term: ABC-type oligopeptide transporter activity
Catalysis of the reaction: ATP + H2O + oligopeptide(out) = ADP + phosphate + oligopeptide(in).
Identifier: GO:0015421
Synonyms: ABC-type oligopeptide transporter; ATP-dependent oligopeptide transmembrane transporter activity
Parent terms: is a oligopeptide transmembrane transporter activity; is a ABC-type transporter activity
